Set: MP_ABNORMAL_BRAIN_WEIGHT
Species: Mus musculus
Database: MSigDB 2026.2.Mm, Mammalian Phenotype Ontology
Description: anomaly in the average weight of the brain
Exact source: MP:0012775

Members (151):
Adcy3, Adipor2, Akt3, Aldh4a1, App, Arhgap44, Aspm, Ass1, Atr, Atxn1, B4galt2, Bckdk, Cacna2d2, Cav1, Ccdc92, Cd81, Cdk5rap2, Cdkn1a, Cdkn1b, Cep135, Cep55, Cers1, Chd8, Chmp1a, Cit,
Ckb, Clp1, Copb2, Cpap, Cpt1c, Csmd3, Ctsf, Cyp11b1, Cyp27a1, Ddit3, Dedd, Dnajc30, Dusp8, Dyrk1a, Eef1d, Emx1, Fads1, Fbxo41, Foxg1, Ghr, Gkn2, Gnpat, Gpc1, Gpld1, Gpr85,
Grn, Hap1, Hdac2, Hfe, Hirip3, Hmga2, Hsd17b2, Htra2, Ids, Kcna1, Kif14, Kif3b, Kifbp, Klf3, Lama2, Mbd1, Mbd5, Mecp2, Minpp1, Mir124a-1, Mir124a-1hg, Mlc1, Mmut, Mocos, Msi2,
Myt1l, Nbea, Ncald, Ncaph2, Nde1, Negr1, Nfix, Npc1, Nrdc, Ogt, Otx1, Pah, Pappa2, Pcmt1, Pdcd6ip, Peli1, Pfdn5, Phf2, Pik3r2, Pikfyve, Plppr4, Pogz, Pole4, Ppt1, Ppt2,
Pqbp1, Pten, Pura, Rab39b, Rabl2, Rbfox3, Rere, Rnf10, Rspo1, Sbf1, Scn1a, Selenbp1, Sfrp1, Sgta, Shh, Sirt1, Slc12a6, Slc1a4, Slc2a1, Slc6a4, Smarca1, Snph, Sp9, Spef2, Spg11,
Spin4, Ssbp2, Sun1, Syn2, Tafa5, Taok1, Tbc1d7, Tcf4, Tert, Tg, Thoc2, Tkt, Tmem263, Trappc9, Trim67, Trmt10a, Ube3a, Ubqln4, Vcp, Wdr62, Wwox, Zdhhc13, Zdhhc17, Zfp462, Zfp521,
Zfyve26
